# SENP6

Organism: Homo sapiens
Source: miEAA, miRTarBase mature

microRNAs (9):
hsa-miR-4729, hsa-miR-16-5p, hsa-miR-1284, hsa-miR-5696, hsa-miR-640, hsa-miR-4796-5p, hsa-miR-5701, hsa-miR-510-3p, hsa-miR-488-3p
